Organism: Mus musculus
Source: miEAA, miRPathDB GO Biological process mature

microRNAs (5):
- mmu-miR-3062-5p
- mmu-miR-653-5p
- mmu-miR-2861
- mmu-miR-1936
- mmu-miR-151-5p

microRNA set: organic acid metabolic process
